GO term: positive regulation of spindle assembly
Species: Mus musculus
Database: Gene Ontology annotations
Description: Any process that activates or increases the frequency, rate or extent of spindle assembly.
Identifier: GO:1905832
Synonyms: positive regulation of bipolar spindle biosynthesis; positive regulation of bipolar spindle formation; positive regulation of spindle biosynthesis; positive regulation of spindle formation; up regulation of bipolar spindle biosynthesis; up regulation of bipolar spindle formation
Parent terms: is a positive regulation of cytoskeleton organization; is a positive regulation of cell cycle process; is a regulation of spindle assembly; is a positive regulation of organelle assembly
Regulates: positively regulates spindle assembly
Aspect: biological process
Evidence codes: IEA electronic annotation; IMP mutant phenotype; ISO sequence orthology; ISS sequence or structural similarity; NAS non-traceable author statement

Genes annotated directly (4):
- Cpap (centrosome assembly and centriole elongation protein): involved in, NAS PMID:17576815
- Mapk15 (mitogen-activated protein kinase 15): involved in, IMP PMID:23351492
- Sass6 (SAS-6 centriolar assembly protein): involved in, NAS PMID:17576815
- Stil (Scl/Tal1 interrupting locus): involved in, NAS PMID:17576815

Genes annotated directly: involved in, ISS; IEA; ISO (4):
Dync1h1, Gpsm2, Numa1, Spag5

Complexes and other annotated entities (1):
- CPAP-STIL complex: involved in, NAS PMID:17576815
